Central precocious puberty
Homo sapiens, Harmonizome dataset ClinVar Gene-Phenotype Associations

Central precocious puberty (CPP), also referred to as gonadotropin dependent precocious puberty, is an endocrine-related developmental disease characterized by the onset of pubertal changes, with development of secondary sexual characteristics and accelerated growth and bone maturation, before the normal age of puberty (8 years in girls and 9 years in boys). (Orphanet Rare Disease Ontology, Orphanet_759)

Link: http://www.omim.org/entry/176400
Set type: phenotype
Association: gene-phenotype associations by crowd-sourced curation
Measurement: genetic association by literature curation

Genes (1):
- KISS1R (KISS1 receptor)
